GO term: peptide 2-hydroxyisobutyryltransferase activity
Species: Saccharomyces cerevisiae S288C
Database: Gene Ontology annotations
Description: Catalysis of the reaction: 2-hydroxyisobutyryl-CoA + lysine in peptide = CoA + N-2-hydroxyisobutyryl-lysine-peptide.
Identifier: GO:0106226
Parent terms: is a acyltransferase activity, transferring groups other than amino-acyl groups
Aspect: molecular function
Evidence codes: IEA electronic annotation; ISS sequence or structural similarity

Genes annotated directly (1):
- ESA1 (NuA4 histone acetyltransferase complex catalytic subunit ESA1): enables, ISS; IEA
